# histone deacetylase activity

Organism: Canis lupus familiaris
Source: Gene Ontology annotations
Aspect: molecular function
Evidence codes: IBA biological aspect of ancestor; IEA electronic annotation

Removal of an acetyl group from a lysine residue in a histone.

Genes annotated directly (1):
- SIRT4 (sirtuin 4): enables, IBA

Genes annotated directly: enables, IEA (8):
- HDAC10 (histone deacetylase 10)
- HDAC11 (histone deacetylase 11)
- HDAC5 (histone deacetylase 5)
- HDAC6 (histone deacetylase 6)
- HDAC7 (histone deacetylase 7)
- HDAC9 (histone deacetylase 9)
- MTA2 (metastasis associated 1 family member 2)
- SIRT1 (sirtuin 1)

Genes annotated directly: enables, IEA; IBA (5):
- HDAC2 (histone deacetylase 2)
- HDAC1 (histone deacetylase 1)
- HDAC8 (histone deacetylase 8)
- HDAC3 (histone deacetylase 3)
- HDAC4 (histone deacetylase 4)

Further genes annotated to more specific terms (4):
- SIRT2 (sirtuin 2)
- SIRT3 (sirtuin 3)
- SIRT6 (sirtuin 6)
- SIRT7 (sirtuin 7)

Identifier: GO:0004407
Synonyms: histone deacetylase activity (NAD-independent)
Parent terms: is a protein lysine deacetylase activity; is a histone modifying activity
Child terms with annotated genes: histone deacetylase activity, NAD-dependent (6); histone H3K deacetylase activity (3); histone H4K deacetylase activity (1); histone deacetylase activity, hydrolytic mechanism (9)
